Set: genes that are at least 2-fold down-regulated in GSE66158
Species: Homo sapiens
Database: Enrichr library Enrichr Users Contributed Lists 2020
Study: GSE66158
Set type: gene lists contributed by users
Resource: https://maayanlab.cloud/Enrichr

Genes (76):
A2M, ABCC2, ADCY1, ADCY5, AGR3, ANKRD35, APCDD1, APOL6, ARHGAP36, BMPER, CALCR, CAPN8, CAV1, CDH18, CDSN, CFB, CISD2, CLDN1, CLDN9, CLEC3A, CLU, CRYBG3, CTSZ, DKK1, DPYD,
DYRK1B, ELOVL2, EPHA4, FIGN, FRMD3, FSTL4, HMCN1, HSD17B11, IFITM1, IFITM3, IL1R1, ITGB8, KCNH7, KCNJ8, KLHL4, KLK10, KLK11, KRT15, LRP1B, MACC1, ME3, MMP16, MSMB, MSRB3, NCF2,
NECAB1, NKX3-1, NPAS3, NPY1R, NPY5R, NRP1, PAPSS2, PARP10, PKIA, PLEKHS1, PMP22, PRSS23, RASGRP1, RCBTB2, RPS27, SAMD15, SCIN, SELL, SLFN5, SLITRK6, SOX2, STOX1, SYT10, SYTL5, TGFB2,
TRIP6
